FXYD1
Homo sapiens, Enrichr library BioPlex 2017

Set type: proteins that physically interact with the named protein or belong to its complex
Resource: http://bioplex.hms.harvard.edu/

Genes (10):
- ATP6V1D (ATPase H+ transporting V1 subunit D)
- FAM204A (family with sequence similarity 204 member A)
- GCHFR (GTP cyclohydrolase I feedback regulator)
- GOPC (golgi associated PDZ and coiled-coil motif containing)
- NDRG1 (N-myc downstream regulated 1)
- NDRG3 (NDRG family member 3)
- NDRG4 (NDRG family member 4)
- POLE4 (DNA polymerase epsilon 4, accessory subunit)
- PRTFDC1 (phosphoribosyl transferase domain containing 1)
- THNSL1 (threonine synthase like 1)
